GO term: intein-mediated protein splicing
Species: Gallus gallus
Database: Gene Ontology annotations
Description: The removal of an internal amino acid sequence (an intein) from a protein during protein maturation; the excision of inteins is precise and the N- and C-terminal exteins are joined by a normal peptide bond. Protein splicing involves 4 nucleophilic displacements by the 3 conserved splice junction residues.
Identifier: GO:0016539
Parent terms: is a protein splicing
Aspect: biological process
Evidence codes: IEA electronic annotation

Genes annotated directly (1):
- SHH (sonic hedgehog): involved in, IEA
